ZNF785
Homo sapiens, miEAA, NPInter mature

microRNAs (8):
hsa-miR-1193, hsa-miR-3123, hsa-miR-124-3p, hsa-miR-7-1-3p, hsa-miR-491-3p, hsa-miR-3134, hsa-miR-3121-3p, hsa-miR-7-2-3p
